# Femoral Neck Fractures

Organism: Homo sapiens
Source: Harmonizome dataset HuGE Navigator Gene-Phenotype Associations
Set type: phenotype
Association: gene-phenotype associations by automated GWAS curation
Measurement: genetic association by text-mining

Genes (12):
LRP5, IL6, RUNX2, COL1A1, CALCR, TNFRSF11B, MTHFR, VDR, P2RX7, COL1A2, LRP6, ESR1
